# RTF1 (RNA polymerase-associated protein)

Organism: Saccharomyces cerevisiae
Source: TFLink, small- and large-scale evidence

Targets (52):
- ADA2 (chromatin-binding transcription regulator ADA2)
- ADE16 (bifunctional phosphoribosylaminoimidazolecarboxamide formyltransferase/IMP cyclohydrolase ADE16)
- AGE1 (GTPase-activating protein AGE1)
- ALD5 (aldehyde dehydrogenase (NAD(P)(+)) ALD5)
- API2 (Api2p)
- BUD20 (Bud20p)
- CMP2 (calcineurin catalytic subunit A)
- CWH43 (Cwh43p)
- ECM12 (Ecm12p)
- EDS1 (Eds1p)
- EFT1 (elongation factor 2)
- FLX1 (flavin adenine dinucleotide transporter FLX1)
- FMP25 (Fmp25p)
- FYV12 (Fyv12p)
- GLG1 (glycogenin glucosyltransferase GLG1)
- HHF1 (histone H4)
- HTA1 (histone H2A)
- HTB1 (histone H2B)
- HTB2 (histone H2B)
- IRC13 (Irc13p)
- IRC16 (Irc16p)
- MAM33 (Mam33p)
- MCM3 (MCM DNA helicase complex subunit MCM3)
- MTC7 (Mtc7p)
- MUD1 (Mud1p)
- PCL7 (Pcl7p)
- PLM2 (Plm2p)
- PRE6 (proteasome core particle subunit alpha 4)
- RNP1 (Rnp1p)
- RPL34B (60S ribosomal protein eL34 RPL34B)
- RPL35A (60S ribosomal protein uL29 RPL35A)
- RPL39 (60S ribosomal protein eL39 RPL39)
- RPS15 (40S ribosomal protein uS19 RPS15)
- RPS22A (40S ribosomal protein uS8 RPS22A)
- RPS25B (40S ribosomal protein eS25 RPS25B)
- RPS8B (40S ribosomal protein eS8 RPS8B)
- RSM27 (mitochondrial 37S ribosomal protein mS33 RSM27)
- SEC39 (Sec39p)
- SER1 (O-phospho-L-serine:2-oxoglutarate transaminase)
- SNA2 (Sna2p)
- SPO19 (Spo19p)
- SPO24 (Spo24p)
- TDA2 (Tda2p)
- TEF1 (translation elongation factor EF-1 alpha)
- UTP30 (Utp30p)
- UTR5 (Utr5p)
- VHS2 (Vhs2p)
- VPS73 (putative sugar transporter)
- VPS8 (CORVET complex membrane-binding subunit VPS8)
- YGK1 (5'-deoxynucleotidase)
- YOS1 (Yos1p)
- YUR1 (mannosyltransferase YUR1)
